Organism: Mus musculus
Source: MSigDB 2026.2.Mm, GO cellular component

Members (9):
Col6a2 Col6a3 Col7a1 Dcn Col28a1 Col6a5 Col6a6 Col6a1 Col6a4

Gene set: GOCC_VON_WILLERBRAND_FACTOR_A_DOMAIN_RICH_COLLAGEN_TRIMER
von-Willerbrand-factor-A-domain-rich collagen trimer
Exact source: GO:0140158
